Organism: Homo sapiens
Source: Human Phenotype Ontology gene annotations

Genes with this phenotype in their diseases (8):
- ACOX1 (acyl-CoA oxidase 1): peroxisomal acyl-CoA oxidase deficiency (OMIM:264470)
- EXTL3 (exostosin like glycosyltransferase 3): Skeletal dysplasia-T-cell immunodeficiency-developmental delay syndrome (ORPHA:508533, occasional)
- GFM2 (GTP dependent ribosome recycling factor mitochondrial GFM2): Combined oxidative phosphorylation defect type 39 (ORPHA:565624, frequent)
- INPP4A (inositol polyphosphate-4-phosphatase type I A): neurodevelopmental disorder with growth impairment, quadriparesis, and poor or absent speech (OMIM:621354, 3/3)
- IQSEC2 (IQ motif and Sec7 domain ArfGEF 2): intellectual developmental disorder, X-linked 1 (OMIM:309530, 1/1)
- RNU2-2 (RNA, U2 small nuclear 2): developmental and epileptic encephalopathy 119 (OMIM:621304, 1/1)
- SH2B1 (SH2B adaptor protein 1): Severe early-onset obesity-insulin resistance syndrome due to SH2B1 deficiency (ORPHA:329249, frequent)
- TRIM8 (tripartite motif containing 8): focal segmental glomerulosclerosis and neurodevelopmental syndrome (OMIM:619428, 1/1)

Phenotype: No social interaction
Lack of intentional participation in interactions with another person.
Identifier: HP:0008763
Parent terms: is a Abnormal relationship
